Gene set: MSL2
Species: Homo sapiens
Database: Harmonizome dataset Pathway Commons Protein-Protein Interactions
Description: male-specific lethal 2 homolog (Drosophila).  (NCBI Entrez Gene Database, 55167)
Link: http://www.ncbi.nlm.nih.gov/gene/55167
Set type: interacting protein
Association: protein-protein associations from low-throughput or high-throughput protein-protein interaction data
Measurement: association by data aggregation

Genes (32):
- CDK9 (cyclin dependent kinase 9)
- CIAO2B (cytosolic iron-sulfur assembly component 2B)
- GMNN (geminin DNA replication inhibitor)
- H2AC19 (H2A clustered histone 19)
- H2AC20 (H2A clustered histone 20)
- H2BC21 (H2B clustered histone 21)
- H3C15 (H3 clustered histone 15)
- H4C6 (H4 clustered histone 6)
- HCFC1 (host cell factor C1)
- KANSL1 (KAT8 regulatory NSL complex subunit 1)
- KANSL2 (KAT8 regulatory NSL complex subunit 2)
- KANSL3 (KAT8 regulatory NSL complex subunit 3)
- KAT8 (lysine acetyltransferase 8)
- MCRS1 (microspherule protein 1)
- MMS19 (MMS19 cytosolic iron-sulfur assembly component)
- MSL1 (MSL complex subunit 1)
- MSL3 (MSL complex subunit 3)
- NRF1 (nuclear respiratory factor 1)
- OGT (O-linked N-acetylglucosamine (GlcNAc) transferase)
- PAF1 (PAF1 component of Paf1/RNA polymerase II complex)
- PHF20 (PHD finger protein 20)
- PHF20L1 (PHD finger protein 20 like 1)
- RNF20 (ring finger protein 20)
- RNF40 (ring finger protein 40)
- TP53 (tumor protein p53)
- TRIM8 (tripartite motif containing 8)
- UBE2D3 (ubiquitin conjugating enzyme E2 D3)
- WDR5 (WD repeat domain 5)
- WNK1 (WNK lysine deficient protein kinase 1)
- YWHAE (tyrosine 3-monooxygenase/tryptophan 5-monooxygenase activation protein epsilon)
- YWHAG (tyrosine 3-monooxygenase/tryptophan 5-monooxygenase activation protein gamma)
- YWHAZ (tyrosine 3-monooxygenase/tryptophan 5-monooxygenase activation protein zeta)
